Organism: Mus musculus
Source: miEAA, GO Annotations indirect mature

microRNAs (31):
- mmu-miR-1195
- mmu-miR-1199-5p
- mmu-miR-1b-5p
- mmu-miR-26a-5p
- mmu-miR-290a-3p
- mmu-miR-292a-3p
- mmu-miR-297b-3p
- mmu-miR-3089-5p
- mmu-miR-329-3p
- mmu-miR-339-5p
- mmu-miR-344d-3p
- mmu-miR-344e-3p
- mmu-miR-362-3p
- mmu-miR-363-5p
- mmu-miR-410-3p
- mmu-miR-466a-3p
- mmu-miR-466b-3p
- mmu-miR-466c-3p
- mmu-miR-466d-3p
- mmu-miR-466e-3p
- mmu-miR-466i-3p
- mmu-miR-466n-3p
- mmu-miR-466p-3p
- mmu-miR-467a-5p
- mmu-miR-467g
- mmu-miR-665-3p
- mmu-miR-669m-3p
- mmu-miR-693-3p
- mmu-miR-804
- mmu-miR-875-3p
- mmu-miR-876-5p

microRNA set: mechanosensory behavior (GO:0007638)
